# Stiff ankle

Organism: Homo sapiens
Source: Human Phenotype Ontology gene annotations

A sensation of tightness in the ankle joint when attempting to move it, especially after a period of inactivity.

Genes with this phenotype in their diseases (1):
- SLC26A2 (solute carrier family 26 member 2): Multiple epiphyseal dysplasia type 4 (ORPHA:93307, occasional)

Identifier: HP:0025264
Synonyms: Ankle stiffness
Parent terms: is a Joint stiffness
